negative regulation of sphingolipid biosynthetic process
Homo sapiens, Gene Ontology annotations

Any process that decreases the rate, frequency or extent of sphingolipid biosynthesis. Sphingolipid biosynthesis is the chemical reactions and pathways resulting in the formation of sphingolipids, any of a class of lipids containing the long-chain amine diol sphingosine or a closely related base (a sphingoid).

Identifier: GO:0090155
Parent terms: is a negative regulation of lipid biosynthetic process; is a regulation of sphingolipid biosynthetic process
Regulates: negatively regulates sphingolipid biosynthetic process
Child terms with annotated genes: negative regulation of ceramide biosynthetic process (5)
Aspect: biological process
Evidence codes: IDA direct assay

Genes annotated directly (1):
- ABCA2 (ATP binding cassette subfamily A member 2): involved in, IDA (occurs in Schwann cell; has output sphingomyelin) PMID:24201375

Further genes annotated to more specific terms (5):
- ORMDL1 (ORMDL sphingolipid biosynthesis regulator 1)
- ORMDL2 (ORMDL sphingolipid biosynthesis regulator 2)
- ORMDL3 (ORMDL sphingolipid biosynthesis regulator 3)
- PRKAA1 (protein kinase AMP-activated catalytic subunit alpha 1)
- SPHK1 (sphingosine kinase 1)
